Organism: Homo sapiens
Source: ChEA3 tissue library, lymphatic
Content: genes co-expressed with the factor in samples of this tissue

Co-expressed genes (300):
E2F4, PDPR, TBC1D14, GPR79P, AC004381.8, ALX3, PPP1R9B, AF011889.5, AC010547.9, RP11-50E11.2, STRIP1, XX-FW81066F1.2, RPS21P4, CST13P, C16orf82, PFN1P3, PDPK2P, CTD-2666L21.1, RP11-382B18.5, PKD1L3, RBBP4P2, TUBA3C, HCG27, OR5BK1P, RP11-23J9.6,
CCDC196, PLA2G15, RP11-402G3.3, ZBED1, INHCAP, CXorf51B, PFN1P6, RNY4P13, RP11-505K9.4, SCAMP1, CATSPERZ, PPP1R2P1, PDPK1, AC009120.3, ANKRD20A5P, RP11-295P9.13, RP11-407P15.1, RP11-574E24.3, ZFP90, GLUD1P2, BRI3BP, CCDC200, RP5-937E21.8, ABHD16A, RP11-55J15.2,
XXBAC-BPG32J3.20, DEFB109D, AC016582.2, H2BC1, SULT1A3, RP11-1223D19.1, MRPL35P3, TPTE, PSPC1P1, TRGV1, ADAM7, PDZK1P1, ZBTB45P1, RP13-33H18.1, CCDC150P1, RP1-283E3.4, HSFY2, CCDC180, RP11-402G3.5, RP11-763B22.3, AC005779.2, INCA1, RP11-108M9.5, VPS11, HCG22,
RP11-84A14.6, AC096579.13, TSSK1B, CD99P1, GNRHR, RP11-262H14.11, POLDIP2, NPPA, RP11-141C7.2, GS1-259H13.13, POLR1HASP, RP11-23J9.7, RP11-403I13.9, TRPC5OS, NKX6-2, CSPG4P5, SMURF2P1, NUPR2, AC007875.2, LRRC37BP1, PPP1R2B, RP11-458D21.5, OR2C3, ZNF518A, OR7E47P,
RP11-403I13.4, BMS1P4, ADRB3, RPL23AP34, RP11-690I21.3, PARG, LINC00674, CSPG4P11, AC023908.1, SUGT1P1, NKAPP1, ANKRD18CP, RP3-511B24.5, RP11-236F9.2, R3HDM2, RP11-69H7.2, HAPSTR1, RP11-123K3.4, RP11-343C2.7, RPL23AP87, AC000095.12, MATN1, RP11-113D6.10, RP11-756A22.7, SULT1A2,
CCDC192, GFOD3P, RP11-249L12.1, PRM2, RP11-322N21.2, RP11-104G3.2, CSPG4P10, RP11-392E22.5, PPP1R2, SMIM2, SLC68A1, RP13-210D15.9, ALG1L2, RP11-369J21.13, RP11-795F19.5, RNASE11, RFX4, NBPF1, DEFB109B, RP11-111F5.5, RP11-6B6.3, ZBTB45, CTD-2547E10.6, AC213203.1, RP11-43F13.1,
SPNS1, ZNF705EP, RP11-128B16.5, NR2E3, PFN1P4, ATE1OSP, SEPTIN14P19, KCNJ13, AC007272.3, CT83, SEC22B, CYP4F25P, FUT4, RP1-172N19.1, FIGNL2, GCSHP3, GPR162, ZFTA, RP11-453E17.3, RP11-6L6.2, AC010980.2, SLC71A3P, CAPN3, CTD-2313N18.7, TMEM102,
PGBD4P3, RP11-303G3.6, ESRRAP2, JRK, LRRC7, ST3GAL1P1, RASA4DP, AC093642.5, TMC3, ZNF629, CR848007.2, ZNRF2P2, TRIM26BP, PTCHD3P1, ULK4P2, SLC30A5, RAB28P5, PARGP1, BMS1, CASP8AP2, RP4-614O4.11, NUDT3, GAPDHS, H3P4, FAM187A,
DCP1A, RP11-74M13.5, BRD3OS, ADAM20P1, RP3-465N24.5, GS1-114I9.3, FAM236A, RP11-1223D19.2, RP1-302G2.5, SLX1B, OR2A1, TUBA3E, BMS1P7, GS1-600G8.4, RP11-495P10.10, FER1L5, CTB-161M19.2, ENPP7P1, WASHC2EP, RP11-145E5.5, SRP54-AS1, MLEC, PRSS51, REP15, ZCCHC18,
PDXDC1, FAM238A, RP11-73B2.6, CDIPTOSP, ERVMER34-1, ZNF705A, NBPF5P, RP11-885B4.2, MIPEPP3, RP11-266K4.1, AC025263.3, INSL6, TAS2R1, BP-2171C21.2, SMIM10L2B, ARMH4, LA16C-306E5.2, RP11-474N8.9, RP11-27I1.4, RP3-461F17.3, TDH, MRPS31P4, C6orf47, CSNK1G1, NEURL4,
C11orf97, EIF4ENIF1, TAOK1, RPL23AP53, CCDC197, RP13-512J5.1, RP11-343C2.9, DUSP19, ZNF550, TMEM191A, UBXN8, CFAP99, PFN1P8, MANEAL, HMGB3P20, RP11-504P24.3, SMIM10L2A, PCBP2, RP11-113C12.4, PRB3, BMS1P3, SDHAP1, PINK1, SNX18P26, RP1-37E16.12,
SERGEF, RP11-250H24.2, AC068279.3, RP11-894J14.5, CCDC179, MRPS31P5, TP53TG3D, CH17-478G19.2, LINC00680, PDXDC2P, ZC3H10, WASHC2FP, SLC25A51, CDK3, GLUD1P3, MGAT2, NOL12, ZDHHC4, TRGV2, PTEN, RP11-574K11.31, POM121L9P, CEP164P1, RP11-553K23.2, DEFB109A

Transcription factor: ZNF710 (zinc finger protein 710)
